Paget disease of bone 5
Xenopus tropicalis, Alliance of Genome Resources disease annotations

A Paget's disease of bone that is characterized by short stature, progressive long bone deformities, fractures, vertebral collapse, skull enlargement, and hyperostosis with progressive deafness and that has material basis in osteoprotegerin deficiency caused by homozygous or compound heterozygous mutation in the TNFRSF11B gene on chromosome 8q24.

Identifier: DOID:0081368
Synonyms: chronic congenital idiopathic hyperphosphatasemia; familial idiopathic hyperphosphatasemia; familial idiopathic hyperphosphatasia; familial osteoectasia; hereditary hyperphosphatasia; hyperostosis corticalis deformans juvenilis
Parent terms: is a autosomal recessive disease; is a Paget disease of bone
Evidence codes: IEA electronic annotation

Associated genes (1):
- tnfrsf11b (tumor necrosis factor receptor superfamily member 11b): implicated via orthology, IEA based on TNFRSF11B (Hsa)
